Disease: Subsarcolemmal accumulations of abnormally shaped mitochondria
Species: Homo sapiens
Database: DisGeNET, all sources
UMLS: C4025597
Class: Anatomical Abnormality

Score 0.1 to 0.3 (6):
SLC25A4, TYMP, POLG, ISCU, TWNK, PNPT1
